intracellular manganese ion homeostasis
Xenopus tropicalis, Gene Ontology annotations

A homeostatic process involved in the maintenance of a steady state level of manganese ions within a cell.

Identifier: GO:0030026
Synonyms: cellular manganese ion homeostasis
Parent terms: is a intracellular monoatomic cation homeostasis; is a manganese ion homeostasis
Aspect: biological process
Evidence codes: IBA biological aspect of ancestor

Genes annotated directly (2):
- slc11a2 (solute carrier family 11 member 2): involved in, IBA
- slc11a1 (solute carrier family 11 member 1): involved in, IBA
